Set: Bjornstad syndrome
Species: Homo sapiens
Database: Enrichr library Rare Diseases AutoRIF ARCHS4 Predictions
Set type: genes associated with a disease
Resource: https://amp.pharm.mssm.edu/geneshot/

Genes (200):
ITPKC, SERPINB13, NDRG1, LYPD3, LCE1B, CTC-518B2.8, SEMA3F, LCE3D, FERMT1, KLK5, CLCA2, DSP, PLA2G4F, CRYBG2, IVL, PLA2G4E, PSAPL1, SPRR2B, TRIM29, SPRR2E, RNF39, KIF1C, KRT14, CAPN1, LAMC2,
SACK1G, RHOD, DSC2, TGM1, SOX15, F3, OGDH, SPRR2F, ADAM15, TNS4, PLCH2, PERP, KRT1, FAT2, TMBIM1, CLDN1, HAS3, KRT6B, KRT16, S100A7, GJB5, FGFBP1, FAM25A, KRT6C, AHNAK2,
LORICRIN, CWH43, PSORS1C2, SACK1H, ITGB4, PLA2G2F, LY6G6C, ITGB6, FLG, GJB2, LGALS7B, C1orf116, DEFB4A, RPS6KA4, CAPNS2, LCE1C, SDC1, KLK13, MINK1, CBLC, LCE2B, SPRR1B, RARG, TINAGL1, PPP1R13L,
LCE1A, KRT5, LCE6A, GJB3, PGLYRP4, S100A7A, SACK1B, KRT75, CDH3, BNC1, KLK7, SCEL, LCE2C, LY6D, ALOXE3, ZDHHC5, CLTB, RP1-20N18.10, IL20RB, FOXN1, ABCA12, SPRR2D, HR, KPLCE, TACSTD2,
ASPRV1, WFDC5, RAB25, COL17A1, KRT10, CALML5, SERINC2, CASP14, EVPL, LAD1, SERPINB12, BPIFC, KLF5, S100A14, KRTDAP, NCCRP1, SPRR2A, LCE2D, PNLIPRP3, PKP1, ZNF750, TMPRSS11D, PKP3, CAST, SULT2B1,
IFFO2, PTHLH, PGLYRP3, TP63, DUOXA1, MAP3K6, FLG2, JUP, CNFN, GRHL3, NECTIN1, LCE1F, LCE1E, ANXA8L1, CERS3, DSC3, ALS2CL, ALOX12B, JAG2, WFDC12, DSG3, KLK10, CST6, CDSN, PI3,
IRF6, GIPC1, SPRR2G, GJB4, KRT6A, ITGA6, ANXA8, LGALS7, SPRR1A, DMKN, SERPINB5, KRT16P3, SACK1C, SERPINB4, LAMB3, KRT17, CNOT12, RHCG, SLURP1, SH3RF2, PPARD, ZNF185, KLK8, LCE2A, TMEM40,
A2ML1, DSC1, GPR87, DSG1, GJB6, MICALL1, LAMA3, AQP3, PPL, SBSN, SFN, CSTA, DUSP7, KPRP, TGM3, IL36RN, TUBA4A, SPINK5, DEFB4B, FABP5P7, IL36G, KCTD11, CALML3, POF1B, ADGRF4
